GK5 (Homo sapiens): relations recorded in curated interaction databases

GK5 interacts with DDX39A (BioGRID) [PMID 32393512]; ELAVL1 (BioGRID) [PMID 19322201]; HSPA2 (BioGRID) [PMID 33961781]; MST1R (IntAct/BioGRID) [PMID 35384245]; ROS1 (IntAct/BioGRID) [PMID 35384245].